Colorectal Adenoma
Homo sapiens, Enrichr library GeDiPNet 2023

Set type: genes associated with a disease
Resource: http://gedipnet.bicnirrh.res.in/

Genes (65):
ATF1 LPAR1 PIGU PNKD NXN PREX1 MZF1-AS1 PITX1-AS1 ATXN2 TMEM238L BOC TMEM258 CHRDL2 CCND2 SMAD9 GRM7 RTEL1-TNFRSF6B TET2 RHPN2 COL4A2 VTI1A POU5F1B HHIP TOX2 LAMA5
MYRF POLD3 UTP23 RTEL1 FMN1 BMP4 GREM1 OSMR-DT CDKN2B-AS1 LAMC1 CCAT2 TRPC6 PLEKHG6 KLF5 TMEM220-AS1 ZMIZ1-AS1 SMAD3 TCF7L2 POU2AF2 CCND2-AS1 SLC25A26 FKBP5 LRP1 MZF1 CASC8
TANC1 TTC22 LINC01500 SLC6A18 BMP5 CDH3 PCAT1 SMAD7 SMAD6 ZMIZ1 SLCO2A1 LINC00511 CHD1 APC RIPOR3
